Gene-disease associations from all sources, text mining included, DisGeNET
Organism: Homo sapiens

Absent glenoid fossa: ORC1
Absent hallux: GLI3
Absent humerus: FLNB
Absent in utero ossification of vertebral bodies: BMPER
Absent in utero rib ossification: BMPER
Absent inner dynein arms: DNAAF1, CCDC39
Absent kidney: NADSYN1
Absent knee epiphyses: RNU4ATAC
Absent mastoid: ATRX
Absent metatarsal bone: LMBR1
Absent microvilli on the surface of peripheral blood lymphocytes: WAS
Absent middle phalanx of 5th finger: GJA1
Absent muscle fiber calpain-3: CAPN3
Absent muscle fiber dysferlin: DYSF
Absent muscle fiber merosin: LAMA2
Absent nail of hallux: KCNH1
Absent nares: OTX2, PRRX1, HUWE1, SMCHD1
Absent nasal bridge: ACAN, INTU
Absent nasal septal cartilage: PTCH1, SIX3, TGIF1
Absent natural killer cells: JAK3
Absent neutrophil specific granules: SMARCD2
Absent or delayed speech development: DYRK1A
Absent ossification of calvaria: COL1A1, COL1A2
Absent paranasal sinuses: RUNX2, SFRP4
Absent peristalsis: TSHZ3
Absent phalangeal crease: TNNI2, NOG, PIEZO2
Absent pigmentation of the ventral chest: KIT, SNAI2
Absent pituitary: FECH, EPX
Absent primary metaphyseal spongiosa: TRPV4
Absent proximal finger flexion creases: TBX15, CDK13
Absent proximal phalanx of thumb: FGF10, FGFR3, FGFR2
Absent pubertal growth spurt: RMRP, HACE1
Absent pubic hair: AR, GNRH1, GJB6
Absent retinal pigment epithelium: GGCX, GUCA1A, GUCY2D, PRPH2
Absent scaphoid: XRCC2
Absent scrotum: HSD3B2, MAB21L1
Absent skin pigmentation: TYR
Absent smooth pursuit: RARS1, TBCD, DPM2
Absent specific antibody response: ADA
Absent sternal ossification: ORC1, SOX9, FIG4, ORC6, VAC14
